GO term: regulation of tube size
Species: Xenopus tropicalis
Database: Gene Ontology annotations
Description: Ensuring that a tube is of the correct length and diameter. Tube size must be maintained not only during tube formation, but also throughout development and in some physiological processes.
Identifier: GO:0035150
Parent terms: is a regulation of anatomical structure size
Child terms with annotated genes: regulation of tube diameter (40)
Aspect: biological process
Evidence codes: IEA electronic annotation

Genes annotated directly (1):
- celsr2 (cadherin EGF LAG seven-pass G-type receptor 2): acts upstream of or within, IEA

Further genes annotated to more specific terms (40):
- LOC101733812 (type-1 angiotensin II receptor)
- adrb1 (adrenoceptor beta 1)
- hrh2 (histamine receptor H2)
- adra1b (adrenoceptor alpha 1B)
- adra1d (adrenoceptor alpha 1D)
- drd1 (dopamine receptor D1)
- htr1d (5-hydroxytryptamine (serotonin) receptor 1D, G protein-coupled)
- uts2rl2 (urotensin-2 receptor-like 2)
- agtr1 (angiotensin II receptor type 1)
- uts2rl3 (urotensin-2 receptor-like 3)
- edn2 (endothelin 2)
- htr7l (5-hydroxytryptamine (serotonin) receptor 7, adenylate cyclase-coupled like)
- avpr1b (arginine vasopressin receptor 1B)
- uts2 (urotensin 2)
- adra1a (adrenoceptor alpha 1A)
- edn3 (endothelin-3)
- adra2c (adrenoceptor alpha 2C)
- htr1a (5-hydroxytryptamine (serotonin) receptor 1A, G protein-coupled)
- avpr2 (arginine vasopressin receptor 2)
- edn1 (endothelin 1)
- ednrb (endothelin receptor type B)
- ednra (endothelin receptor type A)
- agtr2 (angiotensin II receptor type 2)
- uts2b (urotensin 2B)
- ednrb2 (endothelin receptor B subtype 2)
- gper1 (G protein-coupled estrogen receptor 1)
- uts2r (urotensin 2 receptor)
- tbxa2r (thromboxane A2 receptor)
- uts2rl (urotensin 2 receptor-like)
- avpr2c (arginine vasopressin receptor 2C)
- adora2b (adenosine A2b receptor)
- htr7 (5-hydroxytryptamine (serotonin) receptor 7, adenylate cyclase-coupled)
- LOC116412276
- htr1b (5-hydroxytryptamine (serotonin) receptor 1B, G protein-coupled)
- oxtr (oxytocin receptor)
- adrb2 (adrenoceptor beta 2)
- bdkrb2 (bradykinin receptor B2)
- avpr1a (arginine vasopressin receptor 1A)
- hrh1 (histamine receptor H1)
- htr2b (5-hydroxytryptamine (serotonin) receptor 2B, G protein-coupled)
